Disease: megaconial type congenital muscular dystrophy
Species: Xenopus tropicalis
Database: Alliance of Genome Resources disease annotations
Description: A congenital muscular dystrophy characterized by autosomal recessive inheritance of early-onset muscle wasting and intellectual disability with enlarged mitochondria that are more prevalent towards the periphery of the fibers that has material basis in homozygous or compound heterozygous mutation in the CHKB gene on chromosome 22q13.
Identifier: DOID:0110632
Synonyms: congenital megaconial myopathy; congenital muscular dystrophy due to phosphatidylcholine biosynthesis defect; congenital muscular dystrophy with mitochondrial structural abnormalities; MDCMC; megaconial congenital muscular dystrophy
Parent terms: is a congenital muscular dystrophy; is a autosomal recessive disease
Evidence codes: IEA electronic annotation

Associated genes (1):
- chkb (choline kinase beta): implicated via orthology, IEA based on CHKB (Hsa), Chkb (Mmu)
